# AVFL(WBbt:0005657)

Organism: Caenorhabditis elegans
Source: WormEnrichr library Anatomic Associations WormBase 2018
Set type: genes associated with an anatomical structure

Genes (10):
unc-4, lgc-53, bicd-1, dkf-2, eol-1, inx-8, snf-11, pdfr-1, acc-4, dop-6
